Organism: Bos taurus
Source: Gene Ontology annotations
Aspect: biological process
Evidence codes: IEA electronic annotation

Genes annotated directly: involved in, IEA (4):
- CDA (cytidine deaminase)
- DPYD (dihydropyrimidine dehydrogenase)
- UPB1 (beta-ureidopropionase 1)
- UPP2 (uridine phosphorylase 2)

GO term: dCMP catabolic process
The chemical reactions and pathways resulting in the breakdown of dCMP, deoxycytidine monophosphate.
Identifier: GO:0006249
Synonyms: dCMP breakdown; dCMP catabolism; dCMP degradation
Parent terms: is a pyrimidine deoxyribonucleoside monophosphate catabolic process; is a pyrimidine deoxyribonucleotide catabolic process; is a dCMP metabolic process
